Organism: Homo sapiens
Source: Harmonizome dataset DISEASES Text-mining Gene-Disease Association Evidence Scores
Set type: disease
Association: gene-disease associations from automated text-mining of biomedical literature
Measurement: association by text-mining

Genes (205):
MLANA, CD34, HBA1, TFE3, HBA2, F8, CALD1, CAMTA1, PTH1R, VHL, WWTR1, SLC2A1, PROX1, TSC2, FLT4, MTOR, PDPN, MITF, SYP, ENO2, SNRK, LYVE1, SDHB, RHEB, CTSK,
FGF2, CALB2, FLT1, ELOB, ESAM, CD68, AJUBA, TIAM2, KDR, SDHC, TIE1, TAP1, TP53, VWF, S100A5, SMTN, ANO1, S100A3, SMUG1, SLC35G5, HOXA3, RPS6KB1, PSME1, SDHD, PLA2G12A,
GLMN, VEGFA, TYR, EWSR1, THBD, VEGFC, ANGPT2, ENPEP, HOXD3, CHGA, STAB1, SDHA, HIF1A, SMARCE1, ZFP36, TTK, CDH5, PAX8, MAML1, SOX10, RREB1, TAC1, AQP9, ELOC, FLI1,
AKT1, WT1, RPS6KB2, ANTXR1, CUL2, ADORA2B, ERF, BID, CCND1, PGR, FES, LTBP3, ANPEP, CALCA, GADD45A, CTAG2, PROM1, PPARG, RGS5, MDM2, DES, PTPRJ, PMEL, LTBP2, PLAU,
HES2, TLE1, NTRK3, S100A1, GFAP, HOXA5, ATF2, SIX2, ARNT, ALPG, ALPP, LAMA2, ALPL, PTGER4, CDKN2D, JAZF1, SOX11, ELL, NF1, YAP1, KRT15, PIGF, MMP9, TNFRSF8, AFP,
MB, CD99, TNNI3, PGLS, APOD, PHF1, MUC6, CASK, WIPF2, GRB2, CLEC3A, CLEC2B, PNMT, NEFH, CLEC10A, NCAM1, CLDN5, KRT7, KRT14, KRT19, VIM, BCL6, PRCC, CLTC, PAX2,
B3GAT1, NONO, TYRP1, S100P, MYH11, CDKN1C, S100A2, PDGFC, TSC1, AMD1, MAG, PDGFRA, DNTT, MYOG, KIT, KRT8, SETD1A, FBXL20, PLCG1, MUC2, KRT5, APOA1, MUC5B, AMBP, KRT20,
PLAT, BCL2, PRKAR1A, H2AC20, S100B, H2AC18, H2AC19, MUC1, F10, RTN4R, SMARCB1, ASPSCR1, LPA, CS, S100A6, AMACR, GJA1, GAL, HNF1B, TNNT2, MPO, TNF, LYZ, GPC3, KITLG,
MKKS, CLDN11, THBS2, EPAS1, TNFRSF1B

Gene set: cardiovascular cancer
An organ system cancer that located_in the heart and blood vessels. (Human Disease Ontology, DOID_176)
